# positive regulation of convergent extension involved in gastrulation

Organism: Xenopus laevis
Source: Gene Ontology annotations
Aspect: biological process
Evidence codes: ISS sequence or structural similarity

Any process that activates or increases the frequency, rate or extent of convergent extension involved in gastrulation.

Genes annotated directly (1):
- wnt5b.S (Wnt family member 5B S homeolog): acts upstream of or within, ISS

Identifier: GO:1904105
Synonyms: up regulation of convergent extension involved in gastrulation; up-regulation of convergent extension involved in gastrulation; upregulation of convergent extension involved in gastrulation
Parent terms: is a regulation of convergent extension involved in gastrulation; is a positive regulation of morphogenesis of an epithelium
Regulates: positively regulates convergent extension involved in gastrulation
